Organism: Mus musculus
Source: miEAA, GO Annotations indirect mature

microRNAs (1):
mmu-miR-181b-1-3p

microRNA set: cellular response to interleukin-13 (GO:0035963)
